Transcription factor: SCRT1 (scratch family transcriptional repressor 1)
Species: Homo sapiens
Database: TransmiR v3, ChIP-seq

Level 1: binding at a predicted promoter (15):
hsa-mir-1306, hsa-mir-4477a, hsa-mir-760, hsa-mir-4517, hsa-mir-3618, hsa-mir-6831, hsa-mir-12136, hsa-mir-3919, hsa-mir-615, hsa-mir-6887, hsa-mir-8089, hsa-mir-3925, hsa-mir-658, hsa-mir-4666a, hsa-mir-1292

Level 2: binding at a promoter supported by high-throughput data (4):
- hsa-mir-6735
- hsa-mir-3654
- hsa-mir-659
- hsa-mir-589
